Organism: Saccharomyces cerevisiae S288C
Source: Saccharomyces Genome Database phenotype annotations

Genes whose perturbation gives this phenotype (4):
- TRM13 (tRNA:m4X modification enzyme): null, classical genetics, significant decrease in colony formation after acute exposure to rotenone induced oxidative stress PMID:32053677; null, classical genetics, increased sensitivity to chronic rotenone induced oxidative stress PMID:32053677
- TRM3 (tRNA (guanosine(18)-2'-O)-methyltransferase): null, classical genetics, significant decrease in colony formation after acute exposure to rotenone induced oxidative stress PMID:32053677; null, classical genetics, supersensitive to chronic rotenone induced oxidative stress PMID:32053677
- TRM44 (tRNA (uracil) methyltransferase): null, classical genetics, increased sensitivity to chronic rotenone induced oxidative stress PMID:32053677
- TRM7 (tRNA methyltransferase TRM7): null, classical genetics, increased sensitivity to chronic rotenone induced oxidative stress PMID:32053677

Phenotype: oxidative stress resistance: decreased (rotenone)
Parent terms: is a oxidative stress resistance: decreased
